female reproductive system disease
Rattus norvegicus, Alliance of Genome Resources disease annotations

A reproductive system disease that impairs the ability to reproduce and is located in the uterus, vagina, cervix, ovaries or fallopian tubes.

Identifier: DOID:229
Synonyms: Female Genital Disease; Female Genital Diseases; Gynecologic Disease; Gynecologic Diseases
Parent terms: is a reproductive system disease; is a Female Urogenital Diseases
Child terms with annotated genes: preterm premature rupture of the membranes (3); vaginal disease (36); prolapse of female genital organ (85); amenorrhea (2); fallopian tube disease (3); vulvar disease (26); endometriosis (209); uterine disease (401); infertility (224); premenstrual tension (1); Adnexal Diseases (433); Sexually Transmitted Diseases (148); Female Genital Neoplasms (504)
Further genes annotated only to more specific terms: 1003
Evidence codes: IEA electronic annotation

Associated genes (1):
- Defb24 (defensin beta 24): implicated via orthology, IEA based on Defb19 (Mmu)
